basophil differentiation
Canis lupus familiaris, Gene Ontology annotations

The process in which a relatively unspecialized myeloid precursor cell acquires specialized features of a basophil cell.

Identifier: GO:0030221
Synonyms: basophil cell differentiation
Parent terms: is a granulocyte differentiation
Aspect: biological process
Evidence codes: IEA electronic annotation

Genes annotated directly (1):
- GATA1 (GATA binding protein 1): involved in, IEA
